# regulation of meiotic nuclear division (GO:0040020)

Organism: Drosophila melanogaster
Source: FlyEnrichr library GO Biological Process GeneRIF
Set type: genes linked to the term through PubMed papers that mention both

Genes (18):
Doa CycG gnu png Cenp-C RpL22 polo wac RpL22-like cal1 lola cindr orb2 Top2 grk spn-B Cdk1 eIF1A
